supramolecular fiber
Mus musculus, miEAA, miRPathDB GO Cellular component mature

microRNAs (5):
mmu-miR-1306-5p, mmu-miR-2861, mmu-miR-466b-5p, mmu-miR-466c-5p, mmu-miR-466o-5p
